Organism: Homo sapiens
Source: miEAA, TransmiR Tissues precursor

microRNAs (1386):
hsa-let-7a-1, hsa-let-7a-2, hsa-let-7a-3, hsa-let-7b, hsa-let-7c, hsa-let-7d, hsa-let-7e, hsa-let-7f-1, hsa-let-7f-2, hsa-let-7g, hsa-let-7i, hsa-mir-1-2, hsa-mir-100, hsa-mir-101-1, hsa-mir-101-2, hsa-mir-10226, hsa-mir-10392, hsa-mir-10393, hsa-mir-10394, hsa-mir-10395, hsa-mir-10396a, hsa-mir-10397, hsa-mir-10398, hsa-mir-10399, hsa-mir-103a-1,
hsa-mir-103a-2, hsa-mir-10400, hsa-mir-10522, hsa-mir-10523, hsa-mir-10525, hsa-mir-10526, hsa-mir-10527, hsa-mir-106a, hsa-mir-106b, hsa-mir-107, hsa-mir-10a, hsa-mir-10b, hsa-mir-11181, hsa-mir-11399, hsa-mir-11401, hsa-mir-1178, hsa-mir-1179, hsa-mir-1180, hsa-mir-1181, hsa-mir-1182, hsa-mir-1183, hsa-mir-1184-1, hsa-mir-1184-2, hsa-mir-1184-3, hsa-mir-1185-1,
hsa-mir-1185-2, hsa-mir-1199, hsa-mir-1200, hsa-mir-1203, hsa-mir-1204, hsa-mir-1205, hsa-mir-1206, hsa-mir-1207, hsa-mir-1208, hsa-mir-12114, hsa-mir-12115, hsa-mir-12116, hsa-mir-12118, hsa-mir-12119, hsa-mir-12120, hsa-mir-12121, hsa-mir-12122, hsa-mir-12124, hsa-mir-12125, hsa-mir-12126, hsa-mir-12127, hsa-mir-12128, hsa-mir-12129, hsa-mir-12130, hsa-mir-12131,
hsa-mir-12132, hsa-mir-12133, hsa-mir-12135, hsa-mir-12136, hsa-mir-1224, hsa-mir-1225, hsa-mir-1226, hsa-mir-1227, hsa-mir-1228, hsa-mir-1229, hsa-mir-122b, hsa-mir-1231, hsa-mir-1233-1, hsa-mir-1233-2, hsa-mir-1234, hsa-mir-1236, hsa-mir-1237, hsa-mir-1238, hsa-mir-124-1, hsa-mir-1243, hsa-mir-1244-1, hsa-mir-1244-2, hsa-mir-1245a, hsa-mir-1245b, hsa-mir-1247,
hsa-mir-1248, hsa-mir-1249, hsa-mir-1252, hsa-mir-1255a, hsa-mir-1255b-2, hsa-mir-1256, hsa-mir-1257, hsa-mir-1258, hsa-mir-125a, hsa-mir-125b-1, hsa-mir-125b-2, hsa-mir-126, hsa-mir-1260b, hsa-mir-1262, hsa-mir-1264, hsa-mir-1266, hsa-mir-1267, hsa-mir-1268b, hsa-mir-1270, hsa-mir-1271, hsa-mir-1273c, hsa-mir-1273h, hsa-mir-1276, hsa-mir-1277, hsa-mir-1278,
hsa-mir-128-1, hsa-mir-128-2, hsa-mir-1281, hsa-mir-1282, hsa-mir-1284, hsa-mir-1285-1, hsa-mir-1285-2, hsa-mir-1286, hsa-mir-1287, hsa-mir-1288, hsa-mir-1289-1, hsa-mir-1289-2, hsa-mir-129-1, hsa-mir-129-2, hsa-mir-1290, hsa-mir-1291, hsa-mir-1292, hsa-mir-1293, hsa-mir-1294, hsa-mir-1296, hsa-mir-1298, hsa-mir-1301, hsa-mir-1302-10, hsa-mir-1302-11, hsa-mir-1302-2,
hsa-mir-1302-3, hsa-mir-1302-4, hsa-mir-1302-5, hsa-mir-1302-7, hsa-mir-1302-9, hsa-mir-1303, hsa-mir-1304, hsa-mir-1306, hsa-mir-1307, hsa-mir-130a, hsa-mir-130b, hsa-mir-132, hsa-mir-1322, hsa-mir-1324, hsa-mir-133a-1, hsa-mir-1343, hsa-mir-135b, hsa-mir-137, hsa-mir-138-1, hsa-mir-139, hsa-mir-140, hsa-mir-141, hsa-mir-142, hsa-mir-145, hsa-mir-1469,
hsa-mir-146a, hsa-mir-146b, hsa-mir-1470, hsa-mir-147b, hsa-mir-148a, hsa-mir-148b, hsa-mir-149, hsa-mir-150, hsa-mir-151a, hsa-mir-152, hsa-mir-153-1, hsa-mir-1537, hsa-mir-1538, hsa-mir-1539, hsa-mir-155, hsa-mir-15a, hsa-mir-15b, hsa-mir-16-1, hsa-mir-16-2, hsa-mir-17, hsa-mir-181a-1, hsa-mir-181a-2, hsa-mir-181b-1, hsa-mir-181b-2, hsa-mir-181c,
hsa-mir-181d, hsa-mir-182, hsa-mir-1825, hsa-mir-183, hsa-mir-184, hsa-mir-1843, hsa-mir-185, hsa-mir-186, hsa-mir-187, hsa-mir-188, hsa-mir-18a, hsa-mir-18b, hsa-mir-1908, hsa-mir-1909, hsa-mir-190b, hsa-mir-191, hsa-mir-1911, hsa-mir-1912, hsa-mir-1913, hsa-mir-1914, hsa-mir-1915, hsa-mir-192, hsa-mir-193a, hsa-mir-193b, hsa-mir-194-1,
hsa-mir-194-2, hsa-mir-195, hsa-mir-196a-1, hsa-mir-196a-2, hsa-mir-196b, hsa-mir-197, hsa-mir-1976, hsa-mir-198, hsa-mir-199a-1, hsa-mir-19a, hsa-mir-19b-1, hsa-mir-19b-2, hsa-mir-200a, hsa-mir-200b, hsa-mir-200c, hsa-mir-202, hsa-mir-204, hsa-mir-206, hsa-mir-208a, hsa-mir-208b, hsa-mir-20a, hsa-mir-20b, hsa-mir-21, hsa-mir-210, hsa-mir-2110,
hsa-mir-2116, hsa-mir-212, hsa-mir-215, hsa-mir-216a, hsa-mir-217, hsa-mir-218-1, hsa-mir-218-2, hsa-mir-219a-1, hsa-mir-219a-2, hsa-mir-22, hsa-mir-221, hsa-mir-222, hsa-mir-223, hsa-mir-224, hsa-mir-2276, hsa-mir-2277, hsa-mir-2278, hsa-mir-2355, hsa-mir-2392, hsa-mir-23a, hsa-mir-23b, hsa-mir-23c, hsa-mir-24-1, hsa-mir-24-2, hsa-mir-2467,
hsa-mir-25, hsa-mir-2681, hsa-mir-2682, hsa-mir-26a-1, hsa-mir-26a-2, hsa-mir-26b, hsa-mir-27a, hsa-mir-27b, hsa-mir-28, hsa-mir-2861, hsa-mir-2909, hsa-mir-297, hsa-mir-29a, hsa-mir-29b-1, hsa-mir-29b-2, hsa-mir-29c, hsa-mir-301a, hsa-mir-301b, hsa-mir-3064, hsa-mir-3074, hsa-mir-3085, hsa-mir-30a, hsa-mir-30b, hsa-mir-30c-1, hsa-mir-30c-2,
hsa-mir-30d, hsa-mir-30e, hsa-mir-31, hsa-mir-3115, hsa-mir-3116-1, hsa-mir-3116-2, hsa-mir-3117, hsa-mir-3119-2, hsa-mir-3120, hsa-mir-3121, hsa-mir-3122, hsa-mir-3124, hsa-mir-3125, hsa-mir-3126, hsa-mir-3127, hsa-mir-3128, hsa-mir-3129, hsa-mir-3130-1, hsa-mir-3130-2, hsa-mir-3131, hsa-mir-3132, hsa-mir-3133, hsa-mir-3134, hsa-mir-3135a, hsa-mir-3136,
hsa-mir-3137, hsa-mir-3138, hsa-mir-3139, hsa-mir-3140, hsa-mir-3142, hsa-mir-3143, hsa-mir-3145, hsa-mir-3146, hsa-mir-3147, hsa-mir-3148, hsa-mir-3150a, hsa-mir-3150b, hsa-mir-3151, hsa-mir-3152, hsa-mir-3153, hsa-mir-3155a, hsa-mir-3155b, hsa-mir-3157, hsa-mir-3158-1, hsa-mir-3158-2, hsa-mir-3160-1, hsa-mir-3161, hsa-mir-3162, hsa-mir-3163, hsa-mir-3164,
hsa-mir-3165, hsa-mir-3166, hsa-mir-3167, hsa-mir-3170, hsa-mir-3173, hsa-mir-3174, hsa-mir-3175, hsa-mir-3176, hsa-mir-3177, hsa-mir-3178, hsa-mir-3179-1, hsa-mir-3179-2, hsa-mir-3179-3, hsa-mir-3179-4, hsa-mir-3180-1, hsa-mir-3180-2, hsa-mir-3180-3, hsa-mir-3180-4, hsa-mir-3180-5, hsa-mir-3181, hsa-mir-3182, hsa-mir-3183, hsa-mir-3184, hsa-mir-3185, hsa-mir-3187,
hsa-mir-3188, hsa-mir-3189, hsa-mir-3190, hsa-mir-3191, hsa-mir-3192, hsa-mir-3193, hsa-mir-3194, hsa-mir-3195, hsa-mir-3196, hsa-mir-3197, hsa-mir-3198-1, hsa-mir-3198-2, hsa-mir-3199-2, hsa-mir-32, hsa-mir-3200, hsa-mir-3202-1, hsa-mir-3202-2, hsa-mir-320a, hsa-mir-320b-1, hsa-mir-320b-2, hsa-mir-320e, hsa-mir-324, hsa-mir-326, hsa-mir-330, hsa-mir-335,
hsa-mir-337, hsa-mir-338, hsa-mir-339, hsa-mir-33a, hsa-mir-33b, hsa-mir-340, hsa-mir-342, hsa-mir-345, hsa-mir-346, hsa-mir-34a, hsa-mir-34b, hsa-mir-34c, hsa-mir-3529, hsa-mir-3605, hsa-mir-3609, hsa-mir-361, hsa-mir-3610, hsa-mir-3611, hsa-mir-3613, hsa-mir-3614, hsa-mir-3615, hsa-mir-3616, hsa-mir-3618, hsa-mir-362, hsa-mir-3620,
hsa-mir-3621, hsa-mir-363, hsa-mir-3646, hsa-mir-3648-2, hsa-mir-3649, hsa-mir-3650, hsa-mir-3651, hsa-mir-3652, hsa-mir-3654, hsa-mir-3655, hsa-mir-3657, hsa-mir-3658, hsa-mir-3659, hsa-mir-365a, hsa-mir-3660, hsa-mir-3661, hsa-mir-3662, hsa-mir-3663, hsa-mir-3665, hsa-mir-3666, hsa-mir-3670-1, hsa-mir-3671, hsa-mir-3675, hsa-mir-3677, hsa-mir-3678,
hsa-mir-3679, hsa-mir-3680-1, hsa-mir-3680-2, hsa-mir-3681, hsa-mir-3682, hsa-mir-3684, hsa-mir-3686, hsa-mir-3688-2, hsa-mir-3689a, hsa-mir-3689b, hsa-mir-3689c, hsa-mir-3689d-1, hsa-mir-3689d-2, hsa-mir-3689e, hsa-mir-3689f, hsa-mir-3690-1, hsa-mir-3690-2, hsa-mir-3691, hsa-mir-3692, hsa-mir-370, hsa-mir-3714, hsa-mir-374a, hsa-mir-374b, hsa-mir-375, hsa-mir-378a,
hsa-mir-378d-1, hsa-mir-378d-2, hsa-mir-378e, hsa-mir-378i, hsa-mir-378j, hsa-mir-381, hsa-mir-383, hsa-mir-3907, hsa-mir-3908, hsa-mir-3909, hsa-mir-3912, hsa-mir-3913-1, hsa-mir-3913-2, hsa-mir-3917, hsa-mir-3919, hsa-mir-3920, hsa-mir-3921, hsa-mir-3922, hsa-mir-3925, hsa-mir-3926-1, hsa-mir-3928, hsa-mir-3929, hsa-mir-3934, hsa-mir-3935, hsa-mir-3936,
hsa-mir-3938, hsa-mir-3939, hsa-mir-3940, hsa-mir-3941, hsa-mir-3942, hsa-mir-3943, hsa-mir-3944, hsa-mir-3960, hsa-mir-3972, hsa-mir-3973, hsa-mir-3975, hsa-mir-3978, hsa-mir-421, hsa-mir-422a, hsa-mir-423, hsa-mir-424, hsa-mir-425, hsa-mir-4251, hsa-mir-4254, hsa-mir-4255, hsa-mir-4256, hsa-mir-4257, hsa-mir-4258, hsa-mir-4259, hsa-mir-4260,
hsa-mir-4263, hsa-mir-4266, hsa-mir-4267, hsa-mir-4269, hsa-mir-4273, hsa-mir-4274, hsa-mir-4278, hsa-mir-4281, hsa-mir-4282, hsa-mir-4285, hsa-mir-4287, hsa-mir-4288, hsa-mir-4289, hsa-mir-429, hsa-mir-4290, hsa-mir-4292, hsa-mir-4293, hsa-mir-4295, hsa-mir-4296, hsa-mir-4297, hsa-mir-4298, hsa-mir-4299, hsa-mir-4300, hsa-mir-4301, hsa-mir-4306,
hsa-mir-4307, hsa-mir-4308, hsa-mir-4310, hsa-mir-4311, hsa-mir-4312, hsa-mir-4314, hsa-mir-4315-1, hsa-mir-4315-2, hsa-mir-4316, hsa-mir-4317, hsa-mir-4319, hsa-mir-4320, hsa-mir-4322, hsa-mir-4323, hsa-mir-4324, hsa-mir-4326, hsa-mir-4329, hsa-mir-4420, hsa-mir-4421, hsa-mir-4422, hsa-mir-4424, hsa-mir-4425, hsa-mir-4427, hsa-mir-4428, hsa-mir-4429,
hsa-mir-4432, hsa-mir-4433a, hsa-mir-4434, hsa-mir-4435-1, hsa-mir-4435-2, hsa-mir-4436b-1, hsa-mir-4436b-2, hsa-mir-4437, hsa-mir-4438, hsa-mir-4439, hsa-mir-4440, hsa-mir-4441, hsa-mir-4442, hsa-mir-4443, hsa-mir-4444-1, hsa-mir-4446, hsa-mir-4447, hsa-mir-4448, hsa-mir-4449, hsa-mir-4450, hsa-mir-4451, hsa-mir-4452, hsa-mir-4453, hsa-mir-4457, hsa-mir-4458,
hsa-mir-4462, hsa-mir-4466, hsa-mir-4467, hsa-mir-4468, hsa-mir-4469, hsa-mir-4470, hsa-mir-4473, hsa-mir-4474, hsa-mir-4476, hsa-mir-4477b, hsa-mir-4478, hsa-mir-4479, hsa-mir-448, hsa-mir-4480, hsa-mir-4481, hsa-mir-4482, hsa-mir-4485, hsa-mir-4486, hsa-mir-4488, hsa-mir-4489, hsa-mir-4492, hsa-mir-4493, hsa-mir-4496, hsa-mir-4497, hsa-mir-4498,
hsa-mir-4499, hsa-mir-449a, hsa-mir-449b, hsa-mir-449c, hsa-mir-4500, hsa-mir-4501, hsa-mir-4502, hsa-mir-4503, hsa-mir-4504, hsa-mir-4505, hsa-mir-4506, hsa-mir-450a-1, hsa-mir-450a-2, hsa-mir-450b, hsa-mir-4511, hsa-mir-4512, hsa-mir-4513, hsa-mir-4514, hsa-mir-4515, hsa-mir-4517, hsa-mir-4519, hsa-mir-452, hsa-mir-4520-1, hsa-mir-4520-2, hsa-mir-4521,
hsa-mir-4522, hsa-mir-4523, hsa-mir-4524a, hsa-mir-4525, hsa-mir-4526, hsa-mir-4527, hsa-mir-4528, hsa-mir-4529, hsa-mir-4530, hsa-mir-4531, hsa-mir-4534, hsa-mir-4535, hsa-mir-4536-2, hsa-mir-454, hsa-mir-4540, hsa-mir-455, hsa-mir-4632, hsa-mir-4633, hsa-mir-4634, hsa-mir-4635, hsa-mir-4637, hsa-mir-4638, hsa-mir-4639, hsa-mir-4640, hsa-mir-4641,
hsa-mir-4642, hsa-mir-4643, hsa-mir-4644, hsa-mir-4645, hsa-mir-4646, hsa-mir-4647, hsa-mir-4648, hsa-mir-4649, hsa-mir-4651, hsa-mir-4652, hsa-mir-4653, hsa-mir-4654, hsa-mir-4655, hsa-mir-4656, hsa-mir-4657, hsa-mir-4658, hsa-mir-4659a, hsa-mir-466, hsa-mir-4660, hsa-mir-4663, hsa-mir-4664, hsa-mir-4665, hsa-mir-4666a, hsa-mir-4666b, hsa-mir-4667,
hsa-mir-4668, hsa-mir-4669, hsa-mir-4671, hsa-mir-4672, hsa-mir-4673, hsa-mir-4674, hsa-mir-4676, hsa-mir-4677, hsa-mir-4678, hsa-mir-4680, hsa-mir-4681, hsa-mir-4683, hsa-mir-4684, hsa-mir-4685, hsa-mir-4686, hsa-mir-4687, hsa-mir-4688, hsa-mir-4690, hsa-mir-4691, hsa-mir-4695, hsa-mir-4696, hsa-mir-4698, hsa-mir-4699, hsa-mir-4700, hsa-mir-4701,
hsa-mir-4705, hsa-mir-4706, hsa-mir-4707, hsa-mir-4709, hsa-mir-4710, hsa-mir-4712, hsa-mir-4714, hsa-mir-4715, hsa-mir-4716, hsa-mir-4720, hsa-mir-4721, hsa-mir-4722, hsa-mir-4723, hsa-mir-4724, hsa-mir-4726, hsa-mir-4727, hsa-mir-4728, hsa-mir-4729, hsa-mir-4730, hsa-mir-4731, hsa-mir-4733, hsa-mir-4734, hsa-mir-4735, hsa-mir-4737, hsa-mir-4738,
hsa-mir-4739, hsa-mir-4740, hsa-mir-4741, hsa-mir-4742, hsa-mir-4743, hsa-mir-4744, hsa-mir-4745, hsa-mir-4746, hsa-mir-4747, hsa-mir-4748, hsa-mir-4749, hsa-mir-4750, hsa-mir-4751, hsa-mir-4753, hsa-mir-4754, hsa-mir-4755, hsa-mir-4756, hsa-mir-4757, hsa-mir-4758, hsa-mir-4759, hsa-mir-4760, hsa-mir-4761, hsa-mir-4762, hsa-mir-4763, hsa-mir-4764,
hsa-mir-4765, hsa-mir-4766, hsa-mir-4767, hsa-mir-4768, hsa-mir-4769, hsa-mir-4771-1, hsa-mir-4771-2, hsa-mir-4772, hsa-mir-4774, hsa-mir-4775, hsa-mir-4777, hsa-mir-4778, hsa-mir-4779, hsa-mir-4780, hsa-mir-4781, hsa-mir-4782, hsa-mir-4783, hsa-mir-4784, hsa-mir-4785, hsa-mir-4786, hsa-mir-4787, hsa-mir-4793, hsa-mir-4794, hsa-mir-4795, hsa-mir-4796,
hsa-mir-4797, hsa-mir-4798, hsa-mir-4799, hsa-mir-4800, hsa-mir-4801, hsa-mir-4802, hsa-mir-4803, hsa-mir-4804, hsa-mir-483, hsa-mir-484, hsa-mir-486-1, hsa-mir-486-2, hsa-mir-487b, hsa-mir-488, hsa-mir-489, hsa-mir-491, hsa-mir-492, hsa-mir-497, hsa-mir-4999, hsa-mir-499a, hsa-mir-5000, hsa-mir-5001, hsa-mir-5003, hsa-mir-5004, hsa-mir-5006,
hsa-mir-5008, hsa-mir-5009, hsa-mir-500a, hsa-mir-500b, hsa-mir-501, hsa-mir-5010, hsa-mir-502, hsa-mir-503, hsa-mir-504, hsa-mir-5047, hsa-mir-505, hsa-mir-508, hsa-mir-5087, hsa-mir-5088, hsa-mir-5089, hsa-mir-5090, hsa-mir-5091, hsa-mir-5092, hsa-mir-5094, hsa-mir-511, hsa-mir-5187, hsa-mir-5188, hsa-mir-5189, hsa-mir-5190, hsa-mir-5191,
hsa-mir-5192, hsa-mir-5193, hsa-mir-5194, hsa-mir-5196, hsa-mir-5197, hsa-mir-521-1, hsa-mir-522, hsa-mir-532, hsa-mir-539, hsa-mir-542, hsa-mir-544a, hsa-mir-544b, hsa-mir-545, hsa-mir-548a-3, hsa-mir-548aa-2, hsa-mir-548ac, hsa-mir-548ag-2, hsa-mir-548ah, hsa-mir-548ak, hsa-mir-548al, hsa-mir-548am, hsa-mir-548an, hsa-mir-548ap, hsa-mir-548aq, hsa-mir-548ar,
hsa-mir-548as, hsa-mir-548at, hsa-mir-548au, hsa-mir-548aw, hsa-mir-548ax, hsa-mir-548ay, hsa-mir-548b, hsa-mir-548bb, hsa-mir-548c, hsa-mir-548d-1, hsa-mir-548d-2, hsa-mir-548e, hsa-mir-548f-1, hsa-mir-548f-2, hsa-mir-548h-2, hsa-mir-548h-3, hsa-mir-548h-5, hsa-mir-548j, hsa-mir-548k, hsa-mir-548l, hsa-mir-548n, hsa-mir-548o-2, hsa-mir-548p, hsa-mir-548q, hsa-mir-548s,
hsa-mir-548t, hsa-mir-548u, hsa-mir-548v, hsa-mir-548x-2, hsa-mir-550a-1, hsa-mir-550a-2, hsa-mir-550a-3, hsa-mir-550b-2, hsa-mir-551a, hsa-mir-551b, hsa-mir-553, hsa-mir-554, hsa-mir-555, hsa-mir-556, hsa-mir-5571, hsa-mir-5572, hsa-mir-5579, hsa-mir-558, hsa-mir-5581, hsa-mir-5582, hsa-mir-5584, hsa-mir-5585, hsa-mir-5586, hsa-mir-5587, hsa-mir-5588,
hsa-mir-559, hsa-mir-5590, hsa-mir-5591, hsa-mir-561, hsa-mir-562, hsa-mir-564, hsa-mir-567, hsa-mir-568, hsa-mir-5680, hsa-mir-5682, hsa-mir-5684, hsa-mir-5687, hsa-mir-5688, hsa-mir-5689, hsa-mir-569, hsa-mir-5690, hsa-mir-5691, hsa-mir-5692a-1, hsa-mir-5692b, hsa-mir-5692c-2, hsa-mir-5695, hsa-mir-5696, hsa-mir-5697, hsa-mir-5698, hsa-mir-5699,
hsa-mir-570, hsa-mir-5700, hsa-mir-5702, hsa-mir-5703, hsa-mir-5704, hsa-mir-5705, hsa-mir-5706, hsa-mir-5708, hsa-mir-571, hsa-mir-574, hsa-mir-575, hsa-mir-576, hsa-mir-577, hsa-mir-578, hsa-mir-5787, hsa-mir-579, hsa-mir-580, hsa-mir-581, hsa-mir-582, hsa-mir-583, hsa-mir-584, hsa-mir-585, hsa-mir-586, hsa-mir-588, hsa-mir-589,
hsa-mir-590, hsa-mir-591, hsa-mir-592, hsa-mir-593, hsa-mir-595, hsa-mir-597, hsa-mir-598, hsa-mir-600, hsa-mir-601, hsa-mir-603, hsa-mir-604, hsa-mir-605, hsa-mir-606, hsa-mir-6068, hsa-mir-6069, hsa-mir-607, hsa-mir-6070, hsa-mir-6072, hsa-mir-6073, hsa-mir-6075, hsa-mir-6077, hsa-mir-6079, hsa-mir-608, hsa-mir-6080, hsa-mir-6081,
hsa-mir-6084, hsa-mir-6086, hsa-mir-6089-1, hsa-mir-6089-2, hsa-mir-609, hsa-mir-6090, hsa-mir-611, hsa-mir-612, hsa-mir-6124, hsa-mir-6125, hsa-mir-6126, hsa-mir-6129, hsa-mir-613, hsa-mir-6131, hsa-mir-6132, hsa-mir-6133, hsa-mir-614, hsa-mir-615, hsa-mir-616, hsa-mir-6165, hsa-mir-617, hsa-mir-618, hsa-mir-619, hsa-mir-620, hsa-mir-621,
hsa-mir-623, hsa-mir-624, hsa-mir-625, hsa-mir-626, hsa-mir-627, hsa-mir-628, hsa-mir-629, hsa-mir-630, hsa-mir-632, hsa-mir-633, hsa-mir-634, hsa-mir-635, hsa-mir-636, hsa-mir-637, hsa-mir-638, hsa-mir-639, hsa-mir-640, hsa-mir-641, hsa-mir-643, hsa-mir-644a, hsa-mir-646, hsa-mir-647, hsa-mir-648, hsa-mir-6499, hsa-mir-6500,
hsa-mir-6501, hsa-mir-6502, hsa-mir-6504, hsa-mir-6505, hsa-mir-6506, hsa-mir-6508, hsa-mir-6509, hsa-mir-6510, hsa-mir-6511a-1, hsa-mir-6511a-2, hsa-mir-6511a-3, hsa-mir-6511a-4, hsa-mir-6511b-1, hsa-mir-6511b-2, hsa-mir-6512, hsa-mir-6513, hsa-mir-6514, hsa-mir-6515, hsa-mir-6516, hsa-mir-652, hsa-mir-6529, hsa-mir-653, hsa-mir-655, hsa-mir-657, hsa-mir-658,
hsa-mir-659, hsa-mir-660, hsa-mir-661, hsa-mir-663a, hsa-mir-663b, hsa-mir-664a, hsa-mir-664b, hsa-mir-665, hsa-mir-670, hsa-mir-671, hsa-mir-6716, hsa-mir-6717, hsa-mir-6718, hsa-mir-6719, hsa-mir-6720, hsa-mir-6721, hsa-mir-6726, hsa-mir-6727, hsa-mir-6728, hsa-mir-6729, hsa-mir-6730, hsa-mir-6731, hsa-mir-6732, hsa-mir-6733, hsa-mir-6734,
hsa-mir-6735, hsa-mir-6736, hsa-mir-6737, hsa-mir-6738, hsa-mir-6739, hsa-mir-6740, hsa-mir-6741, hsa-mir-6742, hsa-mir-6743, hsa-mir-6745, hsa-mir-6746, hsa-mir-6747, hsa-mir-6748, hsa-mir-6749, hsa-mir-675, hsa-mir-6750, hsa-mir-6751, hsa-mir-6752, hsa-mir-6754, hsa-mir-6755, hsa-mir-6756, hsa-mir-6757, hsa-mir-6758, hsa-mir-6759, hsa-mir-676,
hsa-mir-6760, hsa-mir-6761, hsa-mir-6762, hsa-mir-6763, hsa-mir-6764, hsa-mir-6765, hsa-mir-6766, hsa-mir-6767, hsa-mir-6768, hsa-mir-6769a, hsa-mir-6769b, hsa-mir-6770-1, hsa-mir-6770-2, hsa-mir-6770-3, hsa-mir-6771, hsa-mir-6772, hsa-mir-6773, hsa-mir-6774, hsa-mir-6775, hsa-mir-6776, hsa-mir-6777, hsa-mir-6778, hsa-mir-6779, hsa-mir-6780a, hsa-mir-6780b,
hsa-mir-6781, hsa-mir-6782, hsa-mir-6783, hsa-mir-6784, hsa-mir-6785, hsa-mir-6786, hsa-mir-6787, hsa-mir-6788, hsa-mir-6789, hsa-mir-6790, hsa-mir-6791, hsa-mir-6793, hsa-mir-6794, hsa-mir-6796, hsa-mir-6797, hsa-mir-6798, hsa-mir-6799, hsa-mir-6800, hsa-mir-6801, hsa-mir-6802, hsa-mir-6803, hsa-mir-6804, hsa-mir-6805, hsa-mir-6806, hsa-mir-6807,
hsa-mir-6808, hsa-mir-6809, hsa-mir-6810, hsa-mir-6811, hsa-mir-6812, hsa-mir-6813, hsa-mir-6814, hsa-mir-6815, hsa-mir-6816, hsa-mir-6817, hsa-mir-6818, hsa-mir-6819, hsa-mir-6820, hsa-mir-6821, hsa-mir-6822, hsa-mir-6823, hsa-mir-6824, hsa-mir-6825, hsa-mir-6826, hsa-mir-6827, hsa-mir-6828, hsa-mir-6829, hsa-mir-6830, hsa-mir-6831, hsa-mir-6832,
hsa-mir-6833, hsa-mir-6834, hsa-mir-6835, hsa-mir-6836, hsa-mir-6837, hsa-mir-6838, hsa-mir-6839, hsa-mir-6840, hsa-mir-6841, hsa-mir-6842, hsa-mir-6843, hsa-mir-6844, hsa-mir-6845, hsa-mir-6847, hsa-mir-6848, hsa-mir-6849, hsa-mir-6850, hsa-mir-6851, hsa-mir-6852, hsa-mir-6853, hsa-mir-6854, hsa-mir-6855, hsa-mir-6856, hsa-mir-6857, hsa-mir-6858,
hsa-mir-6859-1, hsa-mir-6859-3, hsa-mir-6860, hsa-mir-6861, hsa-mir-6862-1, hsa-mir-6862-2, hsa-mir-6863, hsa-mir-6864, hsa-mir-6865, hsa-mir-6866, hsa-mir-6867, hsa-mir-6868, hsa-mir-6869, hsa-mir-6870, hsa-mir-6871, hsa-mir-6872, hsa-mir-6873, hsa-mir-6874, hsa-mir-6875, hsa-mir-6876, hsa-mir-6877, hsa-mir-6878, hsa-mir-6879, hsa-mir-6880, hsa-mir-6881,
hsa-mir-6882, hsa-mir-6883, hsa-mir-6884, hsa-mir-6885, hsa-mir-6886, hsa-mir-6887, hsa-mir-6888, hsa-mir-6889, hsa-mir-6890, hsa-mir-6891, hsa-mir-6892, hsa-mir-6893, hsa-mir-6894, hsa-mir-6895, hsa-mir-7-1, hsa-mir-7-3, hsa-mir-708, hsa-mir-7106, hsa-mir-7107, hsa-mir-7108, hsa-mir-7109, hsa-mir-711, hsa-mir-7110, hsa-mir-7111, hsa-mir-7112,
hsa-mir-7113, hsa-mir-7114, hsa-mir-7150, hsa-mir-7151, hsa-mir-7153, hsa-mir-7155, hsa-mir-7156, hsa-mir-7157, hsa-mir-7160, hsa-mir-7161, hsa-mir-7162, hsa-mir-718, hsa-mir-744, hsa-mir-759, hsa-mir-760, hsa-mir-761, hsa-mir-762, hsa-mir-764, hsa-mir-765, hsa-mir-766, hsa-mir-769, hsa-mir-770, hsa-mir-7702, hsa-mir-7703, hsa-mir-7704,
hsa-mir-7705, hsa-mir-7706, hsa-mir-7843, hsa-mir-7844, hsa-mir-7845, hsa-mir-7846, hsa-mir-7847, hsa-mir-7848, hsa-mir-7850, hsa-mir-7851, hsa-mir-7852, hsa-mir-7853, hsa-mir-7854, hsa-mir-7855, hsa-mir-7856, hsa-mir-7973-2, hsa-mir-7974, hsa-mir-7976, hsa-mir-7977, hsa-mir-7978, hsa-mir-8053, hsa-mir-8055, hsa-mir-8057, hsa-mir-8058, hsa-mir-8059,
hsa-mir-8063, hsa-mir-8064, hsa-mir-8066, hsa-mir-8067, hsa-mir-8070, hsa-mir-8072, hsa-mir-8073, hsa-mir-8075, hsa-mir-8076, hsa-mir-8077, hsa-mir-8078, hsa-mir-8082, hsa-mir-8083, hsa-mir-8085, hsa-mir-8086, hsa-mir-8089, hsa-mir-873, hsa-mir-876, hsa-mir-877, hsa-mir-885, hsa-mir-887, hsa-mir-889, hsa-mir-9-1, hsa-mir-9-2, hsa-mir-9-3,
hsa-mir-921, hsa-mir-922, hsa-mir-92a-1, hsa-mir-92a-2, hsa-mir-92b, hsa-mir-93, hsa-mir-933, hsa-mir-934, hsa-mir-935, hsa-mir-936, hsa-mir-937, hsa-mir-938, hsa-mir-939, hsa-mir-940, hsa-mir-941-1, hsa-mir-941-2, hsa-mir-941-3, hsa-mir-941-4, hsa-mir-941-5, hsa-mir-942, hsa-mir-943, hsa-mir-944, hsa-mir-95, hsa-mir-96, hsa-mir-9718,
hsa-mir-98, hsa-mir-9851, hsa-mir-9898, hsa-mir-9899, hsa-mir-9900, hsa-mir-9901, hsa-mir-9902-2, hsa-mir-9983, hsa-mir-9986, hsa-mir-99a, hsa-mir-99b

microRNA set: Kidney
